GO term: glutathione transmembrane transport
Species: Canis lupus familiaris
Database: Gene Ontology annotations
Description: A process in which glutathione is transported across a membrane.
Identifier: GO:0034775
Synonyms: glutathione membrane transport; transmembrane glutathione transport
Parent terms: is a glutathione transport; is a tripeptide transmembrane transport
Aspect: biological process
Evidence codes: IBA biological aspect of ancestor; IEA electronic annotation

Genes annotated directly (4):
- SLC25A40 (solute carrier family 25 member 40): involved in, IEA
- ABCC1 (ATP binding cassette subfamily C member 1): involved in, IBA; IEA
- GJA1 (gap junction protein alpha 1): involved in, IEA
- ABCC5 (ATP binding cassette subfamily C member 5): involved in, IEA
